# Rotary atpase transporters (ROTTMT)

Organism: Drosophila melanogaster
Source: FlyBase gene groups

Vacuolar atpase subunits (VHA) (36):
ATP6AP2 CG15719 CG5421 Vha100-1 Vha100-2 Vha100-3 Vha100-4 Vha100-5 Vha13 Vha14-1 Vha14-2 Vha16-1 Vha16-2 Vha16-3 Vha16-4 Vha16-5 Vha26 Vha36-1 Vha36-2 Vha36-3 Vha44 Vha55 Vha68-1 Vha68-2 Vha68-3
VhaAC39-1 VhaAC39-2 VhaAC45 VhaAC45RP VhaM9.7-a VhaM9.7-b VhaM9.7-c VhaM9.7-d VhaPPA1-1 VhaPPA1-2 VhaSFD

Mitochondrial complex v subunits (MCV) (24):
- ATPsynB (ATP synthase, subunit B)
- ATPsynbeta (ATP synthase, beta subunit)
- ATPsynbetaL (ATP synthase, beta subunit-like)
- ATPsynC (ATP synthase, subunit C)
- ATPsynCF6 (ATP synthase, coupling factor 6)
- ATPsynCF6L (ATP synthase, coupling factor 6-like)
- ATPsynD (ATP synthase, subunit D)
- ATPsyndelta (ATP synthase, delta subunit)
- ATPsynE (ATP synthase, subunit E)
- ATPsynepsilonL (ATP synthase, epsilon subunit-like)
- ATPsynF (ATP synthase, subunit F)
- ATPsynG (ATP synthase, subunit G)
- ATPsyngamma (ATP synthase, gamma subunit)
- ATPsynGL (ATP synthase, subunit G-like)
- ATPsynO (ATP synthase, oligomycin sensitivity conferring protein)
- blw (bellwether)
- CG15458 (uncharacterized protein)
- CG15459 (uncharacterized protein)
- CG17300 (uncharacterized protein)
- knon (knotted onions)
- mt:ATPase6 (mitochondrial ATPase subunit 6)
- mt:ATPase8 (mitochondrial ATPase subunit 8)
- Neb-cGP (Neb-cGP)
- sun (stunted)

Identifier: FBgg0001894
Parent terms: subgroup of P-p-bond-hydrolysis-driven transporters (PPTMT)
Child terms with annotated genes: Vacuolar atpase subunits (VHA) (36); Mitochondrial complex v subunits (MCV) (24)
